Organism: Homo sapiens
Source: GenCC gene-disease validity submissions

Genes (1):
- MYBPC1 (myosin binding protein C1): limited (autosomal recessive, Ambry Genetics); strong (autosomal recessive, Labcorp Genetics (formerly Invitae)) PMID:22610851 PMID:26661508; strong (autosomal recessive, G2P) PMID:22610851 PMID:26661508

Disease: lethal congenital contracture syndrome 4
Identifier: MONDO:0013965
